Organism: Homo sapiens
Source: miEAA, miRWalk GO mature

microRNAs (23):
hsa-let-7e-5p hsa-let-7g-5p hsa-miR-10a-5p hsa-miR-10b-5p hsa-miR-124-3p hsa-miR-125b-5p hsa-miR-1301-3p hsa-miR-133a-3p hsa-miR-143-3p hsa-miR-193b-3p hsa-miR-197-3p hsa-miR-218-5p hsa-miR-26b-5p hsa-miR-29a-3p hsa-miR-29b-3p hsa-miR-29c-3p hsa-miR-30b-5p hsa-miR-324-5p hsa-miR-335-5p hsa-miR-340-3p hsa-miR-3928-3p hsa-miR-615-3p hsa-miR-877-3p

microRNA set: GO0070208 protein heterotrimerization
